carbohydrate metabolic process
Homo sapiens, Gene Ontology annotations

The chemical reactions and pathways involving carbohydrates, any of a group of organic compounds based of the general formula Cx(H2O)y.

Identifier: GO:0005975
Synonyms: carbohydrate metabolism
Parent terms: is a primary metabolic process
Child terms with annotated genes: polysaccharide metabolic process (49); monosaccharide metabolic process (140); hexitol metabolic process (2); glycerol metabolic process (13); oligosaccharide metabolic process (60); carbohydrate biosynthetic process (102); carbohydrate catabolic process (110); pentitol metabolic process (1); D-gluconate metabolic process (1); carbohydrate phosphorylation (11); tartrate metabolic process (1)
Aspect: biological process
Evidence codes: IBA biological aspect of ancestor; IDA direct assay; IEA electronic annotation; NAS non-traceable author statement; TAS traceable author statement

Genes annotated directly (55):
- SLC2A8 (solute carrier family 2 member 8): involved in, TAS PMID:10671487
- FUT5 (fucosyltransferase 5): involved in, TAS PMID:1339443
- IDH3G (isocitrate dehydrogenase (NAD(+)) 3 non-catalytic subunit gamma): involved in, NAS PMID:9286695
- SHPK (sedoheptulokinase): involved in, TAS PMID:10673275; IDA PMID:19413330; IEA
- SLC35A1 (solute carrier family 35 member A1): involved in, TAS PMID:9644260
- NAGPA (N-acetylglucosamine-1-phosphodiester alpha-N-acetylglucosaminidase): involved in, TAS PMID:10551838
- AKR1B1 (aldo-keto reductase family 1 member B): involved in, TAS PMID:2112546
- PHKA2 (phosphorylase kinase regulatory subunit alpha 2): involved in, TAS PMID:7549948; IEA
- SPAM1 (sperm adhesion molecule 1): involved in, TAS PMID:8195297; IEA
- TKFC (triokinase and FMN cyclase): involved in, IDA PMID:16289032; IDA PMID:4688871
- FUT4 (fucosyltransferase 4): involved in, TAS PMID:1716630
- GALM (galactose mutarotase): acts upstream of or within, IDA PMID:12753898 | involved in, IEA
- GCNT3 (glucosaminyl (N-acetyl) transferase 3, mucin type): involved in, NAS PMID:9988682
- AMY2A (amylase alpha 2A): involved in, NAS PMID:2788608; IEA; IBA
- B3GAT3 (beta-1,3-glucuronyltransferase 3): involved in, IBA
- B3GAT1 (beta-1,3-glucuronyltransferase 1): involved in, TAS PMID:10783264; IBA
- HAS3 (hyaluronan synthase 3): involved in, TAS PMID:9169154
- FUT1 (fucosyltransferase 1 (H blood group)): involved in, TAS PMID:2118655; IEA
- SLC2A3 (solute carrier family 2 member 3): involved in, NAS PMID:1695905
- ME1 (malic enzyme 1): involved in, NAS PMID:8187880
- GALK2 (galactokinase 2): involved in, TAS PMID:8798585; IEA
- FUT2 (fucosyltransferase 2 (H blood group)): involved in, TAS PMID:7876235; IEA
- ST8SIA1 (ST8 alpha-N-acetyl-neuraminide alpha-2,8-sialyltransferase 1): involved in, TAS PMID:8195250
- GCNT4 (glucosaminyl (N-acetyl) transferase 4): involved in, TAS PMID:10753916
- PGGHG (protein-glucosylgalactosylhydroxylysine glucosidase): involved in, IDA PMID:26682924; IEA; IBA
- SLC2A5 (solute carrier family 2 member 5): involved in, TAS PMID:1634504
- RPE (ribulose-5-phosphate-3-epimerase): involved in, IDA PMID:20923965; IEA; IBA
- XYLB (xylulokinase): involved in, TAS PMID:9763671; IEA
- BPGM (bisphosphoglycerate mutase): involved in, NAS PMID:2542247
- B4GALNT1 (beta-1,4-N-acetyl-galactosaminyltransferase 1): involved in, TAS PMID:1601877
- IDH2 (isocitrate dehydrogenase (NADP(+)) 2): involved in, NAS PMID:8954790
- SLC2A2 (solute carrier family 2 member 2): involved in, TAS PMID:8027028
- PHKG1 (phosphorylase kinase catalytic subunit gamma 1): involved in, NAS PMID:2297530
- GLB1 (galactosidase beta 1): involved in, IDA (occurs in aortic endothelial cell; occurs in cytoplasm) PMID:11927518; IEA
- GUSB (glucuronidase beta): involved in, TAS PMID:3468507; IEA
- CASD1 (CAS1 domain sialic acid O acetyltransferase 1): involved in, IDA PMID:26169044; IEA
- TALDO1 (transaldolase 1): involved in, TAS PMID:9524206; IEA
- CS (citrate synthase): involved in, IDA PMID:9543345; IBA
- GPI (glucose-6-phosphate isomerase): involved in, NAS PMID:8575767
- PIGQ (phosphatidylinositol glycan anchor biosynthesis class Q): involved in, TAS PMID:9729469
- AKR7A2 (aldo-keto reductase family 7 member A2): involved in, TAS PMID:9576847
- NEU3 (neuraminidase 3): acts upstream of or within, IDA PMID:12730204
- TFF1 (trefoil factor 1): involved in, TAS PMID:2303034
- IDH3A (isocitrate dehydrogenase (NAD(+)) 3 catalytic subunit alpha): involved in, NAS PMID:8833160
- GLO1 (glyoxalase I): involved in, NAS PMID:7684374
- A4GNT (alpha-1,4-N-acetylglucosaminyltransferase): involved in, TAS PMID:10430883
- GALNT7 (polypeptide N-acetylgalactosaminyltransferase 7): involved in, TAS PMID:10544240
- FUT9 (fucosyltransferase 9): involved in, TAS PMID:10386598
- B3GAT2 (beta-1,3-glucuronyltransferase 2): involved in, IBA
- SLC2A4 (solute carrier family 2 member 4): involved in, TAS PMID:2649253
- ST8SIA2 (ST8 alpha-N-acetyl-neuraminide alpha-2,8-sialyltransferase 2): involved in, TAS PMID:7559389
- SLC5A2 (solute carrier family 5 member 2): involved in, TAS PMID:8244402
- ADRB3 (adrenoceptor beta 3): involved in, TAS PMID:2570461
- SIAE (sialic acid acetylesterase): involved in, IDA PMID:23308225; IBA
- ST8SIA5 (ST8 alpha-N-acetyl-neuraminide alpha-2,8-sialyltransferase 5): involved in, TAS PMID:9199191

Genes annotated directly: involved in, IEA (112):
- MANBA (mannosidase beta)
- GNPDA2 (glucosamine-6-phosphate deaminase 2)
- MAN1A1 (mannosidase alpha class 1A member 1)
- B4GALT5 (beta-1,4-galactosyltransferase 5)
- HYAL1 (hyaluronidase 1)
- NAGA (alpha-N-acetylgalactosaminidase)
- NPL (N-acetylneuraminate pyruvate lyase)
- HEXD (hexosaminidase D)
- RENBP (renin binding protein)
- HK2 (hexokinase 2)
- GLB1L2 (galactosidase beta 1 like 2)
- LANCL3 (LanC like family member 3)
- MAN1B1 (mannosidase alpha class 1B member 1)
- GUSBP11 (GUSB pseudogene 11)
- CHI3L1 (chitinase 3 like 1)
- B4GALT6 (beta-1,4-galactosyltransferase 6)
- GK (glycerol kinase)
- GPD1L (glycerol-3-phosphate dehydrogenase 1 like)
- GBA2 (glucosylceramidase beta 2)
- OVGP1 (oviductal glycoprotein 1)
- MAN2C1 (mannosidase alpha class 2C member 1)
- FBP1 (fructose-bisphosphatase 1)
- PGLS (6-phosphogluconolactonase)
- ABO (ABO, alpha 1-3-N-acetylgalactosaminyltransferase and alpha 1-3-galactosyltransferase)
- CHIT1 (chitinase 1)
- MAN2B2 (mannosidase alpha class 2B member 2)
- MPI (mannose phosphate isomerase)
- EDEM1 (ER degradation enhancing alpha-mannosidase like protein 1)
- KLB (klotho beta)
- MAN2A1 (mannosidase alpha class 2A member 1)
- YDJC (YdjC chitooligosaccharide deacetylase homolog)
- GAA (alpha glucosidase)
- HK3 (hexokinase 3)
- CTBS (chitobiase)
- LANCL1 (LanC like glutathione S-transferase 1)
- AGL (amylo-alpha-1,6-glucosidase and 4-alpha-glucanotransferase)
- HK1 (hexokinase 1)
- FUCA1 (alpha-L-fucosidase 1)
- HYAL3 (hyaluronidase 3)
- HYAL2 (hyaluronidase 2)
- GLB1L (galactosidase beta 1 like)
- B4GALT1 (beta-1,4-galactosyltransferase 1)
- ADPGK (ADP dependent glucokinase)
- MAN2B1 (mannosidase alpha class 2B member 1)
- B4GALT7 (beta-1,4-galactosyltransferase 7)
- HKDC1 (hexokinase domain containing 1)
- A3GALT2 (alpha 1,3-galactosyltransferase 2)
- GNPDA1 (glucosamine-6-phosphate deaminase 1)
- PYGM (glycogen phosphorylase, muscle associated)
- MYORG (myogenesis regulating glycosidase)
- MGAM2 (maltase-glucoamylase 2 (putative))
- PARG (poly(ADP-ribose) glycohydrolase)
- TREH (trehalase)
- PGM2L1 (phosphoglucomutase 2 like 1)
- CHST7 (carbohydrate sulfotransferase 7)
- GLB1L3 (galactosidase beta 1 like 3)
- HEXB (hexosaminidase subunit beta)
- B4GALT3 (beta-1,4-galactosyltransferase 3)
- EDEM3 (ER degradation enhancing alpha-mannosidase like protein 3)
- PHKB (phosphorylase kinase regulatory subunit beta)
- CHST3 (carbohydrate sulfotransferase 3)
- SLC3A2 (solute carrier family 3 member 2)
- LCT (lactase)
- ST6GAL2 (ST6 beta-galactoside alpha-2,6-sialyltransferase 2)
- CHI3L2 (chitinase 3 like 2)
- B4GALT2 (beta-1,4-galactosyltransferase 2)
- GPD1 (glycerol-3-phosphate dehydrogenase 1)
- CHST6 (carbohydrate sulfotransferase 6)
- MOGS (mannosyl-oligosaccharide glucosidase)
- GBE1 (1,4-alpha-glucan branching enzyme 1)
- GBA3 (glucosylceramidase beta 3 (gene/pseudogene))
- CHST5 (carbohydrate sulfotransferase 5)
- GCK (glucokinase)
- IDUA (alpha-L-iduronidase)
- MAN2A2 (mannosidase alpha class 2A member 2)
- GANAB (glucosidase II alpha subunit)
- KL (klotho)
- MAN1C1 (mannosidase alpha class 1C member 1)
- PYGB (glycogen phosphorylase B)
- HYAL4 (hyaluronidase 4)
- H6PD (hexose-6-phosphate dehydrogenase/glucose 1-dehydrogenase)
- LCTL (lactase like)
- FUCA2 (alpha-L-fucosidase 2)
- CHID1 (chitinase domain containing 1)
- MGAM (maltase-glucoamylase)
- PGM3 (phosphoglucomutase 3)
- TPD52L2 (TPD52 like 2)
- FBP2 (fructose-bisphosphatase 2)
- GK3 (glycerol kinase 3)
- PGM2 (phosphoglucomutase 2)
- MAN1A2 (mannosidase alpha class 1A member 2)
- IDNK (IDNK gluconokinase)
- GANC (glucosidase alpha, neutral C)
- GK2 (glycerol kinase 2)
- LANCL2 (LanC like glutathione S-transferase 2)
- SI (sucrase-isomaltase)
- FGGY (FGGY carbohydrate kinase domain containing)
- GLT6D1 (glycosyltransferase 6 domain containing 1)
- CHIA (chitinase acidic)
- CHST2 (carbohydrate sulfotransferase 2)
- PYGL (glycogen phosphorylase L)
- HEXA (hexosaminidase subunit alpha)
- B4GALT4 (beta-1,4-galactosyltransferase 4)
- PHKA1 (phosphorylase kinase regulatory subunit alpha 1)
- GLA (galactosidase alpha)
- CHST4 (carbohydrate sulfotransferase 4)
- SLC3A1 (solute carrier family 3 member 1)
- SPATA20 (spermatogenesis associated 20)
- EDEM2 (ER degradation enhancing alpha-mannosidase like protein 2)
- CHST1 (carbohydrate sulfotransferase 1)
- GK5 (glycerol kinase 5)
- GBGT1 (globoside alpha-1,3-N-acetylgalactosaminyltransferase 1 (FORS blood group))

Genes annotated directly: involved in, IEA; IBA (7):
- AMY1A (amylase alpha 1A)
- AMY1B (amylase alpha 1B)
- AMY1C (amylase alpha 1C)
- AMY2B (amylase alpha 2B)
- PGM1 (phosphoglucomutase 1)
- PGM5 (phosphoglucomutase 5)
- RPEL1 (ribulose-5-phosphate-3-epimerase like 1)

Further genes annotated to more specific terms (183):
CHST11, CHST13, FPGT, ATF4, SLC35A2, RB1CC1, EXT2, PCK2, PGK1, NEU4, EPM2A, APOD, GALT, LRP5, NHLRC1, PFKFB3, ENO2, ATG3, FUOM, SLC25A11, PKLR, POMK, FBN1, PRKAG2, B3GALT1,
GYG1, CHST9, G6PC1, PMM2, FUT8, GABARAPL1, HAS2, CPT1A, KCNQ1, PMM1, ACADM, FOXK2, ANGPTL3, ENOSF1, ST6GALNAC3, LALBA, POFUT3, PGAM2, PGAM1, UCP2, GAL3ST3, BRAT1, OTOGL, KCNJ11, FCSK,
RPIA, HAS1, PGP, BRS3, PGD, GHRL, GYG2, GLYCTK, PCK1, ENO1, WDR45, PKM, ATG2A, AKR1E2, TKTL1, KHK, OTOG, ST3GAL4, G6PC2, PHKG2, GPD2, GOT1, PDK2, SLC37A4, NR1D1,
FBN2, USF1, GAPDH, GSTO1, B3GALT5, ALDOB, GSTO2, ST3GAL3, CHST14, MGAT2, ST8SIA6, WDR45B, GALK1, WIPI1, ST6GALNAC5, SLC39A14, G6PC3, PPP1R3C, LEP, ATG12, GNPTG, GSK3B, TFAP2B, FUT7, NEU1,
CARTPT, OAS1, LDHA, SLC23A1, B3GALNT1, DHDH, B4GALNT2, G6PD, FBN3, ALDOC, MDH2, EXT1, ST6GALNAC6, PDK1, COQ2, ST3GAL6, PC, SLC23A2, PGK2, B3GALT2, CHST15, ST3GAL2, SLC25A10, NEU2, CRTC2,
CHST12, FUT3, ENO3, CLSTN3, IRS2, FOXK1, ENO4, DCXR, PFKP, CHST10, GYS2, ADIPOQ, PPARD, ALDOA, PGAM4, PFKL, RBP4, SLC2A1, HECTD4, COQ3, PFKFB1, ST8SIA4, WIPI2, UXS1, PARP1,
GDPGP1, UGP2, ST8SIA3, GAL3ST4, STBD1, PPARGC1A, NANS, ST6GALNAC4, GYS1, GNPTAB, CRY1, PFKM, PER2, GALE, SLC25A13, TPI1, PFKFB4, ADCY10, OMA1, MPDU1, FUT6, SORD, B3GALT4, ATG2B, SDS,
CHST8, ST6GALNAC1, HSD17B14, D2HGDH, RBKS, NUDT5, GAPDHS, PFKFB2
